Phenotype: Abnormal size of pituitary gland
Species: Homo sapiens
Database: Human Phenotype Ontology gene annotations
Description: A deviation from the normal size of the pituitary gland.
Identifier: HP:0012504
Parent terms: is a Abnormal pituitary gland morphology
Child terms with annotated genes: Enlarged pituitary gland (14); Small pituitary gland (18)

Genes with this phenotype in their diseases (1):
- NFKB2 (nuclear factor kappa B subunit 2): Deficiency in anterior pituitary function-variable immunodeficiency syndrome (ORPHA:293978, frequent)

Further genes annotated to more specific terms (32):
- AKT1 (AKT serine/threonine kinase 1)
- BAP1 (BRCA1 associated deubiquitinase 1)
- BRAF (B-Raf proto-oncogene, serine/threonine kinase)
- CDH23 (cadherin related 23)
- COG2 (component of oligomeric golgi complex 2)
- CTNNB1 (catenin beta 1)
- FANCI (FA complementation group I)
- FGF8 (fibroblast growth factor 8)
- GHSR (growth hormone secretagogue receptor)
- GNB2 (G protein subunit beta 2)
- GTPBP2 (GTP binding protein 2)
- HS6ST1 (heparan sulfate 6-O-sulfotransferase 1)
- KIAA0753 (KIAA0753)
- MAGEL2 (MAGE family member L2)
- MAST3 (microtubule associated serine/threonine kinase 3)
- MED12 (mediator complex subunit 12)
- NDE1 (nudE neurodevelopment protein 1)
- NF2 (NF2, moesin-ezrin-radixin like (MERLIN) tumor suppressor)
- PDGFB (platelet derived growth factor subunit B)
- PIK3CA (phosphatidylinositol-4,5-bisphosphate 3-kinase catalytic subunit alpha)
- RBM28 (RNA binding motif protein 28)
- RNU4-2 (RNA, U4 small nuclear 2)
- SIM1 (SIM bHLH transcription factor 1)
- SMARCB1 (SWI/SNF related BAF chromatin remodeling complex subunit B1)
- SMARCE1 (SWI/SNF related BAF chromatin remodeling complex subunit E1)
- SMO (smoothened, frizzled class receptor)
- SUFU (SUFU negative regulator of hedgehog signaling)
- TERT (telomerase reverse transcriptase)
- TRAF7 (TNF receptor associated factor 7)
- VSX1 (visual system homeobox 1)
- ZFX (zinc finger protein X-linked)
- ZRSR2 (zinc finger CCCH-type, RNA binding motif and serine/arginine rich 2)
